regulation of clathrin-dependent endocytosis
Bos taurus, Gene Ontology annotations

Any process that modulates the frequency, rate or extent of clathrin-mediated endocytosis.

Identifier: GO:2000369
Synonyms: regulation of clathrin coated pit-dependent endocytosis; regulation of clathrin-mediated endocytosis
Parent terms: is a regulation of receptor-mediated endocytosis
Regulates: regulates clathrin-dependent endocytosis
Child terms with annotated genes: negative regulation of clathrin-dependent endocytosis (2); positive regulation of clathrin-dependent endocytosis (1)
Aspect: biological process
Evidence codes: IBA biological aspect of ancestor; IEA electronic annotation; ISS sequence or structural similarity

Genes annotated directly (4):
- AAK1 (AP2 associated kinase 1): involved in, ISS; IBA; IEA
- BMP2K (BMP2 inducible kinase): involved in, IBA
- CCDC32 (coiled-coil domain containing 32): involved in, IEA
- USH1G (USH1 protein network component sans): involved in, IEA

Further genes annotated to more specific terms (3):
DGKD, UBQLN2, UNC119
